# 2-methoxy-6-polyprenolphenol 4-hydroxylase activity

Organism: Bos taurus
Source: Gene Ontology annotations
Aspect: molecular function
Evidence codes: IEA electronic annotation; ISS sequence or structural similarity

Catalysis of the reaction: 2-methoxy-6-(all-trans-polyprenyl)phenol + 2 reduced [2Fe-2S]-[ferredoxin] + O2 + 2 H+ = 2-methoxy-6-(all-trans-polyprenyl)benzene-1,4-diol + 2 oxidized [2Fe-2S]-[ferredoxin] + H2O.

Genes annotated directly (1):
- COQ6 (coenzyme Q6, monooxygenase): enables, IEA; ISS

Identifier: GO:0120538
Parent terms: is a oxidoreductase activity, acting on paired donors, with incorporation or reduction of molecular oxygen, reduced iron-sulfur protein as one donor, and incorporation of one atom of oxygen
